incomplete somite formation
Mus musculus (genes given as human orthologs), Harmonizome dataset MPO Gene-Phenotype Associations

arrest of differentiation or patterning of the somites (Mammalian Phenotype Ontology, MP_0001689)

Link: http://www.informatics.jax.org/searches/Phat.cgi?id=MP:0001689
Set type: phenotype
Association: gene-phenotype associations from phenotyping studies of knockout mice
Measurement: association by various assays depending on phenotype

Genes (39):
MIB1, TAL1, ENG, HIF1A, FN1, MGAT1, EHMT1, HAND2, NR2F2, PTPN11, BCOR, RASA1, RRN3, MECOM, REV3L, WASF2, CDH5, MSGN1, NR6A1, RAD17, ITGA5, WNT3A, LRP6, MEF2C, VPS26A,
BRCA1, RIPPLY2, RBL2, TENM4, MESP2, DLL1, PAXIP1, NRARP, EP300, HIRA, TBXT, FOLR1, NKX2-5, HES7
